Gene list: MP:0002016 ovary cysts
Species: Mus musculus
Database: Enrichr library MGI Mammalian Phenotype 2017
Set type: genes associated with a phenotype

Genes (29):
Akt2, Bmp15, Brip1, Cav1, Cdh5, Cyp19a1, Esr1, Fanca, Fancl, Fmr1, Foxc1, Fshr, Gadd45g, Gja1, Hoxa5, Kiss1, Kit, Lhb, Mos, Msh5, Nobox, Nr1h3, Pcsk6, Pdcd4, Ranbp9,
Rspo2, Tiparp, Trim37, Ybx2
